Organism: Caenorhabditis elegans
Source: Alliance of Genome Resources disease annotations
Evidence codes: IEA electronic annotation

Associated genes (1):
- trpp-12 (TRansport Protein Particle): implicated via orthology, IEA based on TRAPPC12 (Hsa)

Disease: early-onset progressive encephalopathy with brain atrophy and spasticity
An autosomal recessive intellectual developmental disorder characterized by microcephaly, global developmental delay, hearing loss, truncal hypotonia, appendicular spasticity, and dystonia and/or myoclonus that has material basis in homozygous or compound heterozygous mutation in the TRAPPC12 gene on chromosome 2p25.
Identifier: DOID:0070745
Synonyms: EARLY-ONSET PROGRESSIVE ENCEPHALOPATHY-HEARING LOSS-PONS HYPOPLASIA-BRAIN ATROPHY SYNDROME; PEBAS; PROGRESSIVE CHILDHOOD ENCEPHALOPATHY; TRAPPC12-related condition
Parent terms: is a autosomal recessive intellectual developmental disorder
